Organism: Rattus norvegicus
Source: Alliance of Genome Resources disease annotations
Evidence codes: IEA electronic annotation

Associated genes (1):
- Tbc1d2b (TBC1 domain family, member 2B): implicated via orthology, IEA based on TBC1D2B (Hsa)

Disease: neurodevelopmental disorder with seizures and gingival overgrowth
A syndrome characterized by a variable phenotype primarily including seizures, gingival overgrowth, a prominent mandible or cherubism, and mental deterioration that has material basis in homozygous or compound heterozygous mutation in the TBC1D2B gene on chromosome 15q24. Other more variable features include coarse facial features, optic atrophy, sensorineural hearing loss, ataxia, hypotonia, delayed development or developmental regression, cerebellar or cerebral atrophy, and enlarged brain ventricles.
Identifier: DOID:0070651
Synonyms: NEDSGO
Parent terms: is a autosomal recessive disease; is a epilepsy; is a syndrome; is a gingival overgrowth; is a Neurodevelopmental Disorders
